# distal myopathy 3

Organism: Caenorhabditis elegans
Source: Alliance of Genome Resources disease annotations
Evidence codes: IEA electronic annotation

A distal myopathy that is characterized by adult onset of slowly progressive distal muscular weakness and atrophy affecting the upper and lower limbs, leading to difficulties using the hands and walking difficulties and that has significant linkage to 2 distinct regions on chromosomes 8p22-q11 and 12q13-q22 and that has material basis in heterozygous mutation in the HNRNPA1 gene on chromosome 12q13.

Associated genes (1):
- hrpa-1 (Heterogeneous nuclear ribonucleoprotein A1): implicated via orthology, IEA based on HNRNPA1 (Hsa)

Identifier: DOID:0111189
Synonyms: distal muscular dystrophy 3; distal myopathy type 3; FINNISH UPPER LIMB-ONSET DISTAL MYOPATHY; MPD3
Parent terms: is a autosomal dominant disease; is a distal myopathy
